GO term: eukaryotic 43S preinitiation complex
Species: Gallus gallus
Database: Gene Ontology annotations
Description: A protein complex composed of the 40S ribosomal subunit plus eIF1, eIF1A, eIF3, eIF5, and eIF2-GTP-bound methionyl-initiator methionine tRNA.
Identifier: GO:0016282
Synonyms: eukaryotic 43S pre-initiation complex
Parent terms: is a cytosolic translation preinitiation complex
Aspect: cellular component
Evidence codes: IBA biological aspect of ancestor; IEA electronic annotation

Genes annotated directly (3):
- EIF1 (eukaryotic translation initiation factor 1): part of, IBA; IEA
- EIF1B (eukaryotic translation initiation factor 1B): part of, IBA
- EIF3H (eukaryotic translation initiation factor 3 subunit H): part of, IBA; IEA

Genes annotated directly: part of, IEA (13):
EIF3E EIF3A EIF3K EIF3B EIF3J EIF3I EIF3G EIF3F DHX29 EIF3M EIF3D EIF1AX EIF3L
